Organism: Canis lupus familiaris
Source: Gene Ontology annotations
Aspect: biological process
Evidence codes: IEA electronic annotation

Genes annotated directly (1):
- LEF1 (lymphoid enhancer binding factor 1): involved in, IEA

GO term: negative regulation of interleukin-13 production
Any process that stops, prevents, or reduces the frequency, rate, or extent of interleukin-13 production.
Identifier: GO:0032696
Synonyms: down regulation of interleukin-13 production; down-regulation of interleukin-13 production; downregulation of interleukin-13 production; negative regulation of IL-13 production
Parent terms: is a negative regulation of cytokine production; is a regulation of interleukin-13 production
Regulates: negatively regulates interleukin-13 production
